Compound: 1,2,3,5-TETRACHLOROBENZENE
Species: Homo sapiens
Database: DSigDB
Evidence: PubChem bioassay activity

Targets (1):
- AR (androgen receptor): Potency 60.1373 uM
